Organism: Rattus norvegicus
Source: Reactome, Enrichment Map gene sets
Note: members projected from human orthologs

Genes (7):
Sdha, Idh2, Sirt3, Sdhaf2, Fxn, Aco2, Acat1

Pathway: Maturation of TCA enzymes and regulation of TCA cycle
Identifier: R-RNO-9854311.1
